# hereditary spastic paraplegia 77

Organism: Caenorhabditis elegans
Source: Alliance of Genome Resources disease annotations
Evidence codes: IEA electronic annotation

A hereditary spastic paraplegia that has material basis in mutation in the FARS2 gene on chromosome 6p25.

Associated genes (1):
- fars-2 (phenylalanine--tRNA ligase): implicated via orthology, IEA based on FARS2 (Hsa), PheRS-m (Dme)

Identifier: DOID:0110822
Synonyms: autosomal recessive spastic paraplegia 77; SPG77
Parent terms: is a autosomal recessive disease; is a hereditary spastic paraplegia
